# regulation of cell fate specification

Organism: Rattus norvegicus
Source: Gene Ontology annotations
Aspect: biological process
Evidence codes: ISO sequence orthology

Any process that mediates the adoption of a specific fate by a cell.

Genes annotated directly (1):
- Lmo4 (LIM domain only 4): acts upstream of or within, ISO

Further genes annotated to more specific terms (12):
Bmpr1a, Dkk1, Esrp1, Fgf2, Fgfr1, Fzd7, Gfi1, Mesp1, Pax6, Sfrp2, Sox17, Wnt3a

Identifier: GO:0042659
Parent terms: is a regulation of cell fate commitment
Regulates: regulates cell fate specification
Child terms with annotated genes: negative regulation of cell fate specification (5); positive regulation of cell fate specification (4); regulation of mesodermal cell fate specification (6); regulation of endodermal cell fate specification (2); regulation of ectodermal cell fate specification (1); regulation of inner ear auditory receptor cell fate specification (1); regulation of cardiac cell fate specification (1)
